GO term: adenylate cyclase-inhibiting G protein-coupled acetylcholine receptor signaling pathway
Species: Macaca mulatta
Database: Gene Ontology annotations
Description: An adenylate cyclase-inhibiting G protein-coupled receptor signaling pathway initiated by acetylcholine binding to its receptor, and ending with the regulation of a downstream cellular process.
Identifier: GO:0007197
Synonyms: muscarinic acetylcholine receptor, adenylate cyclase inhibiting pathway; muscarinic acetylcholine receptor, adenylyl cyclase inhibiting pathway
Parent terms: is a adenylate cyclase-inhibiting G protein-coupled receptor signaling pathway; is a G protein-coupled acetylcholine receptor signaling pathway
Aspect: biological process
Evidence codes: IBA biological aspect of ancestor; IEA electronic annotation; ISS sequence or structural similarity

Genes annotated directly (2):
- CHRM2 (cholinergic receptor muscarinic 2): involved in, IBA; IEA
- OPRM1 (opioid receptor mu 1): involved in, ISS

Genes annotated directly: involved in, IBA (5):
CHRM3, CHRM4, CHRM5, HRH3, HRH4
